Organism: Homo sapiens
Source: miEAA, NPInter precursor

microRNAs (1):
- hsa-mir-30c-1

microRNA set: FEM1B
